# PMC3063577__F2

Organism: Homo sapiens
Source: Harmonizome dataset PFOCR Pathway Figure Associations 2023
Set type: pathway

Simplified diagram showing some of the identified BCR pathway members (Pathway Figure Optical Character Recognition, )

Genes (12):
- LYN (LYN proto-oncogene, Src family tyrosine kinase)
- BTK (Bruton tyrosine kinase)
- MTOR (mechanistic target of rapamycin kinase)
- LCK (LCK proto-oncogene, Src family tyrosine kinase)
- FYN (FYN proto-oncogene, Src family tyrosine kinase)
- DOK3 (docking protein 3)
- HCK (HCK proto-oncogene, Src family tyrosine kinase)
- SYK (spleen associated tyrosine kinase)
- PLCG2 (phospholipase C gamma 2)
- CD72 (CD72 molecule)
- BLNK (B cell linker)
- BIK (BCL2 interacting killer)

Study: PMC3063577
Link: https://pfocr.wikipathways.org/figures/PMC3063577__F2.html
